ATENOLOL
Homo sapiens, Probes & Drugs

Targets (9):
- ADRA1A (adrenoceptor alpha 1A): biochemical pActivity 6.64
- ADRA1B (adrenoceptor alpha 1B): biochemical pActivity 6.64
- ADRA1D (adrenoceptor alpha 1D): biochemical pActivity 6.64
- HTR1A (5-hydroxytryptamine receptor 1A): biochemical pActivity 5.0
- ADRB1 (adrenoceptor beta 1): antagonist; biochemical pActivity 7.15; cellular pActivity 6.0; drug target
- ADRB3 (adrenoceptor beta 3): biochemical pActivity 4.11
- LMNA (lamin A/C): biochemical pActivity 8.3
- ADRB2 (adrenoceptor beta 2): antagonist; biochemical pActivity 5.8; cellular pActivity 5.02
- CNR1 (cannabinoid receptor 1): biochemical pActivity 4.58
